Gene set: PPP4C
Species: Homo sapiens
Database: Harmonizome dataset Pathway Commons Protein-Protein Interactions
Description: protein phosphatase 4, catalytic subunit.  (NCBI Entrez Gene Database, 5531)
Link: http://www.ncbi.nlm.nih.gov/gene/5531
Set type: interacting protein
Association: protein-protein associations from low-throughput or high-throughput protein-protein interaction data
Measurement: association by data aggregation

Genes (207):
RPS11, DCD, NUFIP2, DSP, CAPZB, HNRNPU, EEF1A2, PPP2CB, ATAD3A, KPNB1, CCT3, PCMT1, ATXN2L, KRT32, ZCCHC8, PLOD3, HSPA8, RBM25, DDX6, PSD4, DDX21, YWHAE, PRDX3, TUBB, RPL21,
RPL11, CCT4, MATR3, TRIM28, IKBKG, R3HCC1, KRT1, SGO2, TCP1, CDCA4, SKA2, DYNC1H1, ATAD3B, IQGAP1, HCFC1, DAZAP1, DDX20, RPS6, CUL3, MKI67, KRT6A, KRT5, CCT8, PPP2R2B, OGT,
HNRNPH1, RECQL4, SERTAD4, TUBB4B, RAN, JUN, MYL6, BAG2, KRT6B, NFKB1, PTK2B, RPL7A, CDC45, RELA, RPLP1, ZC3HAV1, GEMIN4, ELAVL1, ACACA, PRSS1, MCCC2, WDR81, RPL19, HSP90AA1, TIPRL,
CALM1, RPL24, DSG1, KRT16, RPS4X, HNRNPL, KRT31, TRMT1L, HDAC3, MCCC1, TRAF6, RPS27, SERBP1, KRT78, SLC25A31, CCT5, YBX1, MTREX, PC, VIM, TUBA3C, TP53, MAP4K1, SMC4, HNRNPF,
PPME1, HNRNPK, PCCB, MDC1, PPP2R5D, DMAP1, PPP4R1, DDX17, DDX3X, S100A8, TMPO, RPL12, CALML5, SKA3, GRPEL1, MRPL12, SKA1, RBM7, RPAP1, SRRM2, MRPS27, GLYATL3, RBMXL1, ACTB, PPP4R4,
PPP2R1A, BAG6, RPS27L, PPP4R3B, RPL4, PRDX1, MYO1D, UBA52, PPP2R2D, MAP7, KRT10, PPP6C, KRT14, RPS23, RPL14, DHX38, REL, CCT6A, PPP2R1B, HNRNPA2B1, CAPZA1, ECH1, CDC42, TUBA1B, IRS4,
TUFM, CCT7, ALB, C1QBP, HSPA5, PCCA, H2AX, IGBP1, UBC, SMN2, HSPA1B, KRT81, RPL6, JUP, SUGP2, EEF1A1, MCM5, PRDX4, KRT9, RPS14, RPL30, SUMO2, TLR4, RPL17, TMSB4X,
CAND1, RPLP0, HSPA9, ANXA2, PPP2CA, RPS8, LSM12, PPP4R3A, S100A9, KRT85, H1-4, HCFC2, S100A7, SIK2, CAD, NME2, PPP4R2, CCT2, TTC34, RPLP2, RPL23, IKBKE, EEF1B2, KRT2, CCDC6,
PTPA, TK1, PABPC1, HSPD1, ACACB, KRT33B, PRPF40A
